Organism: Gallus gallus
Source: miEAA, miRBase Seed family mature

microRNAs (1):
gga-miR-1716

microRNA set: GCGGGGC
